# dorsal aorta morphogenesis (GO:0035912)

Organism: Homo sapiens
Source: miEAA, GO Annotations indirect mature

microRNAs (262):
hsa-let-7b-5p, hsa-miR-1197, hsa-miR-1203, hsa-miR-1207-5p, hsa-miR-1224-5p, hsa-miR-1225-3p, hsa-miR-1228-5p, hsa-miR-1237-3p, hsa-miR-1237-5p, hsa-miR-124-3p, hsa-miR-1247-3p, hsa-miR-1253, hsa-miR-125a-5p, hsa-miR-1264, hsa-miR-1277-5p, hsa-miR-128-1-5p, hsa-miR-128-2-5p, hsa-miR-128-3p, hsa-miR-1281, hsa-miR-1297, hsa-miR-1304-3p, hsa-miR-130a-3p, hsa-miR-133a-3p, hsa-miR-1343-3p, hsa-miR-139-3p,
hsa-miR-148b-3p, hsa-miR-153-5p, hsa-miR-155-5p, hsa-miR-15a-5p, hsa-miR-15b-5p, hsa-miR-16-5p, hsa-miR-181a-5p, hsa-miR-183-3p, hsa-miR-186-5p, hsa-miR-18a-5p, hsa-miR-1909-3p, hsa-miR-190a-3p, hsa-miR-1910-3p, hsa-miR-193b-5p, hsa-miR-195-5p, hsa-miR-1976, hsa-miR-203a-3p, hsa-miR-204-5p, hsa-miR-208a-5p, hsa-miR-208b-5p, hsa-miR-211-5p, hsa-miR-218-5p, hsa-miR-223-5p, hsa-miR-23a-5p, hsa-miR-23b-5p,
hsa-miR-2467-3p, hsa-miR-25-3p, hsa-miR-25-5p, hsa-miR-2681-5p, hsa-miR-26a-5p, hsa-miR-26b-5p, hsa-miR-296-5p, hsa-miR-29a-5p, hsa-miR-302f, hsa-miR-3064-3p, hsa-miR-30b-5p, hsa-miR-30c-5p, hsa-miR-3121-5p, hsa-miR-3127-3p, hsa-miR-3133, hsa-miR-3140-3p, hsa-miR-3153, hsa-miR-3180, hsa-miR-3180-3p, hsa-miR-3192-3p, hsa-miR-3196, hsa-miR-32-3p, hsa-miR-32-5p, hsa-miR-320a-3p, hsa-miR-320b,
hsa-miR-320c, hsa-miR-320d, hsa-miR-335-5p, hsa-miR-342-5p, hsa-miR-345-3p, hsa-miR-34a-3p, hsa-miR-34c-3p, hsa-miR-3609, hsa-miR-3616-5p, hsa-miR-3622a-3p, hsa-miR-3622b-3p, hsa-miR-363-3p, hsa-miR-367-3p, hsa-miR-3680-3p, hsa-miR-3689d, hsa-miR-3691-5p, hsa-miR-3714, hsa-miR-375-3p, hsa-miR-376b-5p, hsa-miR-376c-5p, hsa-miR-377-5p, hsa-miR-3920, hsa-miR-3923, hsa-miR-3943, hsa-miR-410-3p,
hsa-miR-424-5p, hsa-miR-4279, hsa-miR-431-5p, hsa-miR-4313, hsa-miR-4318, hsa-miR-4326, hsa-miR-4429, hsa-miR-4446-5p, hsa-miR-4452, hsa-miR-4465, hsa-miR-4468, hsa-miR-4474-3p, hsa-miR-4485-5p, hsa-miR-4488, hsa-miR-4505, hsa-miR-450b-3p, hsa-miR-450b-5p, hsa-miR-4514, hsa-miR-4521, hsa-miR-4533, hsa-miR-455-3p, hsa-miR-4635, hsa-miR-4684-5p, hsa-miR-4690-5p, hsa-miR-4692,
hsa-miR-4693-5p, hsa-miR-4695-3p, hsa-miR-4697-5p, hsa-miR-4708-3p, hsa-miR-4713-3p, hsa-miR-4715-3p, hsa-miR-4722-3p, hsa-miR-4731-5p, hsa-miR-4742-5p, hsa-miR-4743-5p, hsa-miR-4751, hsa-miR-4752, hsa-miR-4753-5p, hsa-miR-4755-5p, hsa-miR-4760-5p, hsa-miR-4762-3p, hsa-miR-4763-3p, hsa-miR-4768-5p, hsa-miR-4772-3p, hsa-miR-4774-5p, hsa-miR-4781-5p, hsa-miR-486-3p, hsa-miR-490-3p, hsa-miR-497-5p, hsa-miR-499a-3p,
hsa-miR-499b-3p, hsa-miR-5004-5p, hsa-miR-5006-3p, hsa-miR-5011-5p, hsa-miR-507, hsa-miR-5088-3p, hsa-miR-510-3p, hsa-miR-511-3p, hsa-miR-532-5p, hsa-miR-545-3p, hsa-miR-548ac, hsa-miR-548ah-5p, hsa-miR-548az-5p, hsa-miR-548bb-3p, hsa-miR-548d-3p, hsa-miR-548h-3p, hsa-miR-548l, hsa-miR-548n, hsa-miR-548t-5p, hsa-miR-548z, hsa-miR-557, hsa-miR-5584-5p, hsa-miR-5585-3p, hsa-miR-561-3p, hsa-miR-5692a,
hsa-miR-5701, hsa-miR-573, hsa-miR-574-5p, hsa-miR-5787, hsa-miR-580-3p, hsa-miR-6077, hsa-miR-6079, hsa-miR-6086, hsa-miR-6125, hsa-miR-6134, hsa-miR-619-3p, hsa-miR-619-5p, hsa-miR-623, hsa-miR-637, hsa-miR-638, hsa-miR-6506-5p, hsa-miR-6511a-5p, hsa-miR-6511b-5p, hsa-miR-6512-5p, hsa-miR-6513-3p, hsa-miR-656-3p, hsa-miR-658, hsa-miR-660-3p, hsa-miR-6721-5p, hsa-miR-6722-3p,
hsa-miR-6724-5p, hsa-miR-6727-3p, hsa-miR-6733-5p, hsa-miR-6736-3p, hsa-miR-6739-5p, hsa-miR-6742-3p, hsa-miR-6747-3p, hsa-miR-6750-5p, hsa-miR-6756-3p, hsa-miR-6765-3p, hsa-miR-6770-5p, hsa-miR-6773-5p, hsa-miR-6783-3p, hsa-miR-6787-3p, hsa-miR-6791-3p, hsa-miR-6802-3p, hsa-miR-6808-5p, hsa-miR-6809-5p, hsa-miR-6811-5p, hsa-miR-6814-5p, hsa-miR-6815-3p, hsa-miR-6816-3p, hsa-miR-6816-5p, hsa-miR-6817-3p, hsa-miR-6822-5p,
hsa-miR-6823-5p, hsa-miR-6829-3p, hsa-miR-6832-3p, hsa-miR-6833-3p, hsa-miR-6833-5p, hsa-miR-6838-5p, hsa-miR-6846-5p, hsa-miR-6848-5p, hsa-miR-6851-5p, hsa-miR-6852-5p, hsa-miR-6867-5p, hsa-miR-6873-3p, hsa-miR-6877-5p, hsa-miR-6880-5p, hsa-miR-6890-3p, hsa-miR-6893-5p, hsa-miR-7-5p, hsa-miR-7110-3p, hsa-miR-7160-5p, hsa-miR-765, hsa-miR-766-5p, hsa-miR-769-3p, hsa-miR-7847-3p, hsa-miR-8055, hsa-miR-8056,
hsa-miR-8061, hsa-miR-8062, hsa-miR-8080, hsa-miR-8485, hsa-miR-885-3p, hsa-miR-892a, hsa-miR-9-3p, hsa-miR-92a-3p, hsa-miR-92b-3p, hsa-miR-940, hsa-miR-942-5p, hsa-miR-9500
